osteochondrosis
Homo sapiens, DISEASES (Jensen lab), knowledge channel; confidence from 1 to 5

An ischemic bone disease that results in necrosis followed by regrowth in children and teens located in bone.

Identifier: DOID:8125
Synonyms: apophysitis; epiphyseal necrosis; epiphysitis; juvenile osteochondrosis; Koehler's Disease; Koehler disease
Parent terms: is a ischemic bone disease
Child terms with annotated genes: Legg-Calve-Perthes disease (1); Osteochondritis (1)

Genes annotated directly (1):
- COL2A1 (collagen type II alpha 1 chain): confidence 5, MedlinePlus

Further genes annotated to more specific terms (1):
ACAN
